Organism: Homo sapiens
Source: miEAA, miRWalk GO mature

microRNAs (15):
- hsa-let-7a-5p
- hsa-miR-1-3p
- hsa-miR-146a-5p
- hsa-miR-155-5p
- hsa-miR-15b-5p
- hsa-miR-16-5p
- hsa-miR-19a-3p
- hsa-miR-19b-1-5p
- hsa-miR-203a-3p
- hsa-miR-26b-5p
- hsa-miR-27a-3p
- hsa-miR-30a-5p
- hsa-miR-330-5p
- hsa-miR-374b-5p
- hsa-miR-7-5p

microRNA set: GO0097191 extrinsic apoptotic signaling pathway
